Organism: Xenopus tropicalis
Source: Gene Ontology annotations
Aspect: biological process
Evidence codes: IEA electronic annotation

Genes annotated directly (1):
- snapc2 (small nuclear RNA activating complex polypeptide 2): acts upstream of or within, IEA

Further genes annotated to more specific terms (10):
- snapc1 (small nuclear RNA activating complex polypeptide 1)
- polr3b (polymerase (RNA) III (DNA directed) polypeptide B)
- ell3 (elongation factor RNA polymerase II-like 3)
- ice2 (interactor of little elongation complex ELL subunit 2)
- ocel1.2 (occludin/ELL domain containing 1 gene 2)
- snapc4 (small nuclear RNA activating complex polypeptide 4)
- ice1 (interactor of little elongation complex ELL subunit 1)
- snapc3 (small nuclear RNA activating complex polypeptide 3)
- ell2 (elongation factor, RNA polymerase II 2)
- ell (elongation factor RNA polymerase II)

GO term: snRNA transcription
The synthesis of small nuclear RNA (snRNA) from a DNA template.
Identifier: GO:0009301
Parent terms: is a DNA-templated transcription; is a snRNA metabolic process
Child terms with annotated genes: snRNA transcription by RNA polymerase II (9); snRNA transcription by RNA polymerase III (6)
